Organism: Homo sapiens
Source: KEA3, GTEx.coexp library
Content: genes co-expressed with the kinase across GTEx samples

Co-expressed genes (300):
AAK1, AASDHPPT, ABRAXAS2, ACOT8, ADD2, AGGF1, ALKBH4, AMN1, AMPH, AP5M1, ARL8B, ASH2L, ATMIN, ATP1A3, ATP2B3, ATP6V0A1, ATP6V1A, ATP6V1B2, ATP6V1C1, ATXN7L3, AVL9, B3GNT4, B4GALT6, BAG4, BASP1,
BEND6, BLOC1S2, BRI3BP, BTBD10, BTF3L4, BTRC, C2orf69, C5orf22, CALHM1, CAMK1D, CAMSAP1, CCSAP, CDC40, CDH18, CDK5, CDK5R1, CELF4, CENPBD1P, CEP15, CKAP2, CLASP1, CLCN4, CLTC, CLVS1, CNEP1R1,
CNOT7, COPG2, CPEB3, CRKL, CSNK2A1, CTXN2, CUL2, DCLRE1A, DDX28, DENND10, DLGAP1, DNAJA2, DNAJC5, DNAJC7, DPP8, DSTYK, DYNC1H1, DYNC1LI1, EID2, EIF4E, EIPR1, ELAVL2, ELAVL4, ELMOD1, EPHB1,
FAM120A2P, FAM174A, FAM216A, FAM217B, FAM234B, FBXL18, FBXO45, FBXW7, FOXRED2, FRMPD4, FSTL4, G3BP2, GABBR2, GABRA1, GABRB2, GABRG2, GDPD1, GFM2, GLMN, GPHN, GPRIN1, GSK3A, GTF3C4, GUF1, HECW1,
HPRT1, HTR5A, INA, INIP, JARID2, KATNB1, KBTBD4, KBTBD6, KBTBD7, KCNIP4, KIAA0319, KIAA1549L, KIF1B, KIF21A, KIF3A, KLHDC10, KLHL18, LANCL2, LASP1NB, LCMT1, LEO1, LIMK1, LIN54, LINC01649, LINC01963,
LMBRD2, LMTK2, LRRC4, LSM14B, LYRM7, MAD2L1BP, MAGEE1, MAP2K4, MAP3K9, MAP7D2, MAPK6, MAPK9, MAPT, MBLAC2, MCUR1, METTL2B, METTL6, MICU1, MLLT11, MOCS3, MRPL44, MSH2, MTMR1, MTMR9, MTPN,
MYO5A, MYT1L, NACC1, NAP1L2, NAP1L3, NAPB, NDFIP2, NETO2, NHLRC1, NIF3L1, NKAPD1, NKIRAS1, NMNAT2, NSF, OBI1, OLA1, OLFM3, OPA1, OPCML, ORC4, OXR1, PABPC1L2A, PABPC1L2B, PAFAH1B1, PAK1,
PAK6, PARG, PCMT1, PDPK1, PEX11B, PHAX, PIGX, PIK3C3, PIK3CB, PITHD1, PKM, PLEKHB2, PMS2, POLR3F, POMK, POP7, PPME1, PPP2CA, PPP3R1, PRKCZ, PSMD14, PTK2B, R3HDM1, RAB39B, RABIF,
RALYL, RAMAC, RANBP6, RASGRP1, RBBP5, RBFOX1, RGS7, RHOT1, RIMKLA, RITA1, RMI1, RMND5A, RNF157, RNF175, RNF34, RNF6, RNF8, RTF1, RTN1, RTN3, SCN2B, SCN8A, SCRN3, SEC61A2, SELENOI,
SEZ6L, SGTB, SHOC2, SLC25A40, SLC25A46, SLC4A10, SLC4A1AP, SLC6A15, SLF1, SLU7, SMG8, SMIM13, SNAP25, SNAP91, SPAST, SPRYD7, SPTBN2, STAM, STAU2, STMN2, STXBP5, SULT4A1, SV2A, SYNGR3, SYNJ1,
SYP, SYT1, SYT13, TAOK3, TATDN3, TBC1D31, TBCC, TERF2, TIAM2, TIPRL, TMEM121B, TMEM169, TMEM65, TNPO3, TOLLIP, TRAPPC6B, TRIM23, TRIM37, TRUB1, TSLIG3B, TSN, TSPAN5, TSPYL1, TUBA4A, TUBGCP4,
UBE2K, UBE2QL1, UBQLN2, UCHL5, VPS26B, VPS33A, VPS50, VSNL1, VTA1, WDR12, WDR47, WDR7, WDR82, YWHAB, YWHAG, ZBTB33, ZBTB6, ZC3H8, ZKSCAN5, ZNF138, ZNF416, ZNF675, ZNF770, ZNF772, ZNF804A

Kinase: GSK3B (glycogen synthase kinase 3 beta)
